Organism: Homo sapiens
Source: DisGeNET, curated associations
Class: Neoplastic Process

Associated genes (21):
- BCL2 (BCL2 apoptosis regulator): score 0.30; CTD; 2 papers
- BCL6 (BCL6 transcription repressor): score 0.30; CTD; 1 papers
- BHMT (betaine--homocysteine S-methyltransferase): score 0.30; CTD; 1 papers
- CASP10 (caspase 10): score 0.30; CTD; 0 papers
- CBS (cystathionine beta-synthase): score 0.30; CTD; 1 papers
- CSF2 (colony stimulating factor 2): score 0.30; CTD; 3 papers
- CSF3 (colony stimulating factor 3): score 0.30; CTD; 1 papers
- CYP2E1 (cytochrome P450 family 2 subfamily E member 1): score 0.30; CTD; 1 papers
- EPHX1 (epoxide hydrolase 1): score 0.30; CTD; 1 papers
- FPGS (folylpolyglutamate synthase): score 0.30; CTD; 1 papers
- HLA-DRB1 (major histocompatibility complex, class II, DR beta 1): score 0.30; CTD; 1 papers
- IFNA2 (interferon alpha 2): score 0.30; CTD; 1 papers
- MTHFR (methylenetetrahydrofolate reductase): score 0.30; CTD; 1 papers
- PRF1 (perforin 1): score 0.30; CTD; 0 papers
- SHMT1 (serine hydroxymethyltransferase 1): score 0.30; CTD; 1 papers
- TFRC (transferrin receptor): score 0.30; CTD; 1 papers
- TYMS (thymidylate synthetase): score 0.30; CTD; 1 papers
- RAD54L (RAD54 like): score 0.30; CTD; 0 papers
- BCL10 (BCL10 immune signaling adaptor): score 0.30; CTD; 0 papers
- CHEK2 (checkpoint kinase 2): score 0.30; CTD; 1 papers
- RAD54B (RAD54 homolog B): score 0.30; CTD; 0 papers

Disease: Lymphoma, Intermediate-Grade
UMLS: C0079741
